GO0050767 regulation of neurogenesis
Rattus norvegicus, miEAA, miRWalk GO mature

microRNAs (1):
rno-miR-34a-5p
